protein localization to microtubule
Homo sapiens, miEAA, miRPathDB GO Biological process mature

microRNAs (4):
- hsa-miR-378a-3p
- hsa-miR-27b-3p
- hsa-miR-101-3p
- hsa-miR-615-3p
